# Multipotent progenitor cell, Stomach

Organism: Homo sapiens
Source: CellMarker 2.0
Tissue: Stomach
Condition: normal

Marker genes (47):
- ANKRD37 (ankyrin repeat domain 37): single-cell sequencing (PMID 29802404)
- C2CD2 (C2 calcium dependent domain containing 2): single-cell sequencing (PMID 29802404)
- CASP3 (caspase 3): single-cell sequencing (PMID 29802404)
- CDC45 (cell division cycle 45): single-cell sequencing (PMID 29802404)
- CENPQ (centromere protein Q): single-cell sequencing (PMID 29802404)
- DDX31 (DEAD-box helicase 31): single-cell sequencing (PMID 29802404)
- DNAL4 (dynein axonemal light chain 4): single-cell sequencing (PMID 29802404)
- DTX3L (deltex E3 ubiquitin ligase 3L): single-cell sequencing (PMID 29802404)
- ECE1 (endothelin converting enzyme 1): single-cell sequencing (PMID 29802404)
- FAM229A (family with sequence similarity 229 member A): single-cell sequencing (PMID 29802404)
- GJC2 (gap junction protein gamma 2): single-cell sequencing (PMID 29802404)
- GPT2 (glutamic--pyruvic transaminase 2): single-cell sequencing (PMID 29802404)
- H2AX (H2A.X variant histone): reported as H2AFX; single-cell sequencing (PMID 29802404)
- INTS15 (integrator complex subunit 15): single-cell sequencing (PMID 29802404)
- KIAA1586 (KIAA1586): single-cell sequencing (PMID 29802404)
- KLHL11 (kelch like family member 11): single-cell sequencing (PMID 29802404)
- LGSN (lengsin, lens protein with glutamine synthetase domain): single-cell sequencing (PMID 29802404)
- LRRC57 (leucine rich repeat containing 57): single-cell sequencing (PMID 29802404)
- MAML2 (mastermind like transcriptional coactivator 2): single-cell sequencing (PMID 29802404)
- MTA1 (metastasis associated 1): single-cell sequencing (PMID 29802404)
- MTOR (mechanistic target of rapamycin kinase): single-cell sequencing (PMID 29802404)
- NUDT8 (nudix hydrolase 8): single-cell sequencing (PMID 29802404)
- PITPNM2 (phosphatidylinositol transfer protein membrane associated 2): single-cell sequencing (PMID 29802404)
- PLD1 (phospholipase D1): single-cell sequencing (PMID 29802404)
- PLK4 (polo like kinase 4): single-cell sequencing (PMID 29802404)
- POMT2 (protein O-mannosyltransferase 2): single-cell sequencing (PMID 29802404)
- PPIH (peptidylprolyl isomerase H): single-cell sequencing (PMID 29802404)
- PROM1 (prominin 1): single-cell sequencing (PMID 29802404)
- PTP4A3 (protein tyrosine phosphatase 4A3): single-cell sequencing (PMID 29802404)
- PWWP2B (PWWP domain containing 2B): single-cell sequencing (PMID 29802404)
- RPE (ribulose-5-phosphate-3-epimerase): single-cell sequencing (PMID 29802404)
- SCARF2 (scavenger receptor class F member 2): single-cell sequencing (PMID 29802404)
- SGK1 (serum/glucocorticoid regulated kinase 1): single-cell sequencing (PMID 29802404)
- SLC25A38 (solute carrier family 25 member 38): single-cell sequencing (PMID 29802404)
- SLX4IP (SLX4 interacting protein): single-cell sequencing (PMID 29802404)
- SNX7 (sorting nexin 7): single-cell sequencing (PMID 29802404)
- SUPT7L (SPT7 like, STAGA complex subunit gamma): single-cell sequencing (PMID 29802404)
- TBC1D15 (TBC1 domain family member 15): single-cell sequencing (PMID 29802404)
- TCIM (transcriptional and immune response regulator): reported as C8orf4; single-cell sequencing (PMID 29802404)
- TRAF4 (TNF receptor associated factor 4): single-cell sequencing (PMID 29802404)
- UBE2D1 (ubiquitin conjugating enzyme E2 D1): single-cell sequencing (PMID 29802404)
- UBE2S (ubiquitin conjugating enzyme E2 S): single-cell sequencing (PMID 29802404)
- ZFAND1 (zinc finger AN1-type containing 1): single-cell sequencing (PMID 29802404)
- ZFP41 (ZFP41 zinc finger protein): single-cell sequencing (PMID 29802404)
- ZNF143 (zinc finger protein 143): single-cell sequencing (PMID 29802404)
- ZNF354C (zinc finger protein 354C): single-cell sequencing (PMID 29802404)
- ZNF571 (zinc finger protein 571): single-cell sequencing (PMID 29802404)

Papers: Tracing the temporal-spatial transcriptome landscapes of the human fetal digestive tract using single-cell RNA-sequencing. Nature cell biology 2018 (PMID 29802404)
